EGR3 (early growth response 3)
Homo sapiens, ChEA3 tissue library, ovary

Content: genes co-expressed with the factor in samples of this tissue

Co-expressed genes (300):
NR4A1, FOSB, FOS, ZFP36, EGR1, EGR2, SFRP5, C3orf36, NPTX2, SLCO2A1, JUN, HPCAL4, TNFSF11, NREP, UGP2, PXYLP1, GARIN4, NR5A2, PLP1, EGR4, NPY2R, RP1-229K20.5, SEMA3A, RP11-217F16.1, PTGS2,
FKBP5, TECRL, ARHGAP20, KLHL4, FLRT2, TCAF1, CITED1, SRPX, TMEM200A, NOBOX, TAB3, TMEM229A, SLC46A3, ACAN, ZFAND5, PRKAR2B, HSPB3, FDX1, RUNX2, DIRAS3, PPP1R15B, CPM, RTL9, ZEB2, NT5C1A,
IL6ST, LL0XNC01-37G1.2, GASK1B, DPYSL3, WIPF3, GPC1, FLVCR2, APPL2, PORCN, RDX, SORBS2, PRKCH, DHCR24, WI2-1896O14.1, LRAT, SAMHD1, MFSD6, JUNB, AQP2, TMEM229B, BTG2, ME2, SLC47A1, ADORA2BP1, ATP1A1,
GLDN, CSDC2, RGL1, CD99, SDK1, HSD11B1, SPHKAP, KIF13B, KLF6, CTB-16J4.1, CST2, AADAC, RP11-364B14.3, LINGO2, ZNF275, MCL1, GREB1, PLEKHH1, SLC6A6, MAP3K5, TMX4, C1orf141, FNDC4, RP11-1113L8.2, DCAF8L2,
ENTPD6, ALDH3A2, NSG1, NECAB2, C11orf96, RP5-1055C14.6, FOXO1, ST3GAL4, PLA2G4A, PWWP3B, ELK1, PER1, CTB-50E14.5, TRIB1, HSD3B2, SMIM14, RPL17P46, LCN9, KLF4, GPC6, TNFAIP3, AC013461.1, ADAMTS9, NFIL3, AC110754.3,
TGM4, RPL21P133, DCAF12L2, PRKX, STAR, FHOD3, LSAMP, RAPGEF4, THBS4, RP11-815D16.1, ECE1, RP11-12D5.2, ANKRD22, PPP1R15A, DUSP6, MORF4L2, ELOVL5, AREG, SMARCA1, RAB20, CCDC184, FGFBP2, GSTA4, ZNF189, SOCS3,
SYN1, GATA6, TMEM150C, AMMECR1, PCSK6, BNIP3L, TIMP1, GAPDHP74, MTCO1P39, ARL5AP3, HS2ST1, NFKBIZ, ACSL4, EEF1A1P7, RBP1, CRYBG1, DUSP1, CUL4B, PTPRN, PKP2, MERTK, NDFIP1, BMP3, ITPR1, TOX2,
ATF3, PTGES, DPY19L3, NCOA1, CMKLR2, SMIM3, CNKSR3, REPS1, PRRG1, ARHGAP6, SMC6, HNRNPH1P3, JCAD, HTR1A, ACSS1, ADPRH, MTND2P24, HSD3BP1, CHST7, SUN2, RAB11FIP3, SGK1, CYP51A1P2, KL, UBE2FP1,
CCDC69, CSGALNACT1, TMEM120A, RHBDD2, TET3, MGARP, RP11-809N8.5, CMAS, SRPX2, MBOAT4, SPOCD1, WASF1, PEG3, AMOTL1, ACE2, EEF1A1P17, FGF12, PRLR, AFF2, FKBP11, RP3-510O8.3, BMPR1B, GREB1L, ELAPOR2, ITPKC,
NUDT16, UNC5C, EEF1A1P27, HSPG2, CCNL1, ARL6IP1, HIF1A, RHOU, GSTM3, TAFA2, RP11-9M16.3, MAN1A1, RPSAP2, RP11-313E4.1, RP11-61L23.2, AC104076.2, GRB14, LHCGR, AC114755.4, DNAJB5, POT1, GRAMD1B, NEBL, CCDC6, HPRT1P2,
ACSM3, ACSS3, ZFP36L1, CTC-512J14.7, FXYD6P1, LDLR, INHA, ALAD, MRTFA, ESYT2, TRPC3, NEK7, AC068137.13, SCARB1, RP11-498D10.8, GATA4, ARHGEF6, TAB3P1, PARM1, RP11-429H5.1, RP11-104D3.2, WDR44, GRAMD1A, RPL4P3, SETDB2,
RP3-406A7.1, PCNX1, WNK3, OCRL, ATP5F1BP1, RPLP0P11, RP11-481K9.4, AOC3, C1GALT1P2, PTPRH, DUSP8, ING1, KIAA1958, MMP19, LMBR1L, RP11-30K9.7, HMGN1P11, RP11-329A14.2, MDFIC, RPSAP31, CRISPLD2, MTND3P13, HDC, SHC1P1, HSD3BP2
